GO term: positive regulation of SNARE complex assembly
Species: Saccharomyces cerevisiae S288C
Database: Gene Ontology annotations
Description: Any process that increases the frequency, rate or extent of assembly of the SNARE complex. The SNARE complex is a protein complex involved in membrane fusion; a stable ternary complex consisting of a four-helix bundle, usually formed from one R-SNARE and three Q-SNAREs with an ionic layer sandwiched between hydrophobic layers.
Identifier: GO:0035543
Parent terms: is a positive regulation of protein-containing complex assembly; is a positive regulation of vesicle fusion; is a regulation of SNARE complex assembly
Regulates: positively regulates SNARE complex assembly
Aspect: biological process
Evidence codes: IMP mutant phenotype; NAS non-traceable author statement

Genes annotated directly (3):
- VPS45 (Vps45p): involved in, IMP PMID:11432826
- SLY1 (syntaxin-binding protein): involved in, IMP PMID:12186954; NAS PMID:12426383
- SED5 (t-SNARE syntaxin): involved in, NAS PMID:12426383

Complexes and other annotated entities (1):
- SED5-SLY1 SNARE chaperone complex: involved in, NAS PMID:12426383
